Organism: Homo sapiens
Source: Rat Genome Database disease ontology annotations
Evidence codes: EXP inferred from experiment; IAGP association of genotype and phenotype

Genes annotated directly (2):
- TBCE (tubulin folding cofactor E): EXP from CTD PMID:12389028
- FAM111A (FAM111 trypsin like peptidase A): EXP from CTD; IAGP from OMIM; IAGP from ClinVar PMID:23684011; 1 more

Disease: Kenny-Caffey syndrome type 2
A Kenny-Caffey syndrome that has material basis in heterozygous mutation in the FAM111A gene on chromosome 11q12.
Identifier: DOID:0080723
Synonyms: autosomal dominant Kenny-Caffey syndrome; dwarfism, cortical thickening of tubular bones, and transient hypocalcemia; KCS2; Kenny-Caffey syndrome 2; Kenny syndrome
Parent terms: is a Kenny-Caffey syndrome; is a autosomal dominant hypocalcemia; is a Dwarfism
